Organism: Homo sapiens
Source: Alliance of Genome Resources disease annotations
Evidence codes: IEP expression pattern

Associated genes (1):
- EDN1 (endothelin 1): marker, IEP PMID:12581682

Disease: anterolateral myocardial infarction
MYOCARDIAL INFARCTION in which the anterior wall of the heart is involved. Anterior wall myocardial infarction is often caused by occlusion of the left anterior descending coronary artery. It can be categorized as anteroseptal or anterolateral wall myocardial infarction.
Identifier: DOID:5845
Synonyms: acute anterior wall myocardial infarction; anterior wall myocardial infarction; anterolateral myocardial infarctions
Parent terms: is a myocardial infarction
